Organism: Saccharomyces cerevisiae S288C
Source: Gene Ontology annotations
Aspect: cellular component
Evidence codes: IBA biological aspect of ancestor; IDA direct assay; IEA electronic annotation; IMP mutant phenotype; TAS traceable author statement

Genes annotated directly (9):
- STV1 (H(+)-transporting V0 sector ATPase subunit a): part of, IDA PMID:7514599; IEA
- VMA11 (H(+)-transporting V0 sector ATPase subunit c'): part of, TAS PMID:10224039; IDA PMID:27776355; IDA PMID:29526695; TAS PMID:9442887
- VMA16 (H(+)-transporting V0 sector ATPase subunit c''): part of, TAS PMID:10224039; IDA PMID:27776355; IDA PMID:29526695; TAS PMID:9442887
- VMA3 (H(+)-transporting V0 sector ATPase subunit c): part of, TAS PMID:10224039; IDA PMID:25971514; IDA PMID:27776355; IDA PMID:29526695; 1 more
- VMA6 (H(+)-transporting V0 sector ATPase subunit d): part of, TAS PMID:10224039; IDA PMID:25971514; IDA PMID:27776355; IDA PMID:29526695; 1 more
- VMA9 (H(+)-transporting V0 sector ATPase subunit e): part of, IMP PMID:14970230; IDA PMID:27776355; IDA PMID:29526695; IBA
- VOA1 (Voa1p): part of, IDA PMID:29526695
- VPH1 (H(+)-transporting V0 sector ATPase subunit a): part of, IDA PMID:1385813; IDA PMID:25971514; IDA PMID:27776355; IDA PMID:29526695; 1 more
- YPR170W-B (uncharacterized protein): part of, IDA PMID:27776355; IDA PMID:29526695; IBA

GO term: vacuolar proton-transporting V-type ATPase, V0 domain
The V0 domain of a proton-transporting V-type ATPase found in the vacuolar membrane.
Identifier: GO:0000220
Synonyms: vacuolar hydrogen ion-transporting ATPase V0 domain
Parent terms: is a proton-transporting V-type ATPase, V0 domain; part of vacuolar proton-transporting V-type ATPase complex
